GO term: negative regulation of microtubule depolymerization
Species: Xenopus laevis
Database: Gene Ontology annotations
Description: Any process that stops, prevents, or reduces the frequency, rate or extent of microtubule depolymerization; prevention of depolymerization of a microtubule can result from binding by 'capping' at the plus end (e.g. by interaction with another cellular protein of structure) or by exposing microtubules to a stabilizing drug such as taxol.
Identifier: GO:0007026
Synonyms: down regulation of microtubule depolymerization; down-regulation of microtubule depolymerization; downregulation of microtubule depolymerization; microtubule stabilization; negative regulation of microtubule disassembly
Parent terms: is a negative regulation of microtubule polymerization or depolymerization; is a regulation of microtubule depolymerization; is a negative regulation of protein depolymerization; is a negative regulation of supramolecular fiber organization
Regulates: negatively regulates microtubule depolymerization
Aspect: biological process
Evidence codes: IEA electronic annotation; ISS sequence or structural similarity

Genes annotated directly (5):
- apc.L (adenomatous polyposis coli L homeolog): acts upstream of or within, ISS
- clasp1.L (cytoplasmic linker associated protein 1 L homeolog): acts upstream of or within, IEA
- clasp1.S (cytoplasmic linker associated protein 1 S homeolog): acts upstream of or within, IEA
- fgf13.L (fibroblast growth factor 13 L homeolog): acts upstream of or within, ISS
- spef1.S (sperm flagellar 1 S homeolog): acts upstream of or within, ISS
